microphthalmia, isolated, with coloboma
Homo sapiens, GenCC gene-disease validity submissions

Identifier: MONDO:0000170

Genes (12):
- ABCB6 (ATP binding cassette subfamily B member 6 (LAN blood group)): supportive (autosomal dominant, Orphanet) PMID:22226084
- ALDH1A3 (aldehyde dehydrogenase 1 family member A3): supportive (autosomal dominant, Orphanet) PMID:23312594
- GDF3 (growth differentiation factor 3): supportive (autosomal dominant, Orphanet) PMID:19864492
- KIF17 (kinesin family member 17): limited (autosomal recessive, PanelApp Australia) PMID:28341548 PMID:30458707
- OTX2 (orthodenticle homeobox 2): supportive (autosomal dominant, Orphanet) PMID:24033328
- PORCN (porcupine O-acyltransferase): supportive (autosomal dominant, Orphanet) PMID:33111437
- RAX (retina and anterior neural fold homeobox): supportive (autosomal dominant, Orphanet) PMID:24033328
- RBP4 (retinol binding protein 4): supportive (autosomal dominant, Orphanet) PMID:25910211; strong (autosomal dominant, G2P) PMID:25910211
- SOX2 (SRY-box transcription factor 2): supportive (autosomal dominant, Orphanet) PMID:24033328
- STRA6 (signaling receptor and transporter of retinol STRA6): supportive (autosomal dominant, Orphanet) PMID:21901792
- TENM3 (teneurin transmembrane protein 3): supportive (autosomal dominant, Orphanet) PMID:22766609
- VSX2 (visual system homeobox 2): supportive (autosomal dominant, Orphanet) PMID:15257456
